# somite (part 1 of 5)

Organism: Danio rerio
Source: Alliance of Genome Resources curated wild-type expression
Aspect: zebrafish anatomy

Undifferentiated mesodermal components of early trunk or tail segments or metameres, derived from paraxial mesoderm; forms myotomes, sclerotomes and perhaps dermatomes.

Genes expressed here (1531):
- tcf7l1a: (Segmentation:14-19 somites, RNA in situ)
- chpfa: (Hatching:Long-pec, RNA in situ) PMID:23703795; (Pharyngula:Prim-5, RNA in situ) PMID:23703795
- cluha: (Segmentation:14-19 somites, RNA in situ); (Segmentation:20-25 somites, RNA in situ); 2 more
- pld1a: (Pharyngula:Prim-5, RNA in situ) PMID:19389349; (Segmentation:10-13 somites, RNA in situ) PMID:19389349; 4 more
- meox1: (Segmentation:10-13 somites, RNA in situ) PMID:25725067; (Segmentation:10-13 somites, RNA in situ) PMID:25119043; 7 more
- nrg1: (Pharyngula:Prim-5, RNA in situ) PMID:18599505
- vgll2a: (Segmentation:1-4 somites, RNA in situ) PMID:21741961; (Segmentation:14-19 somites, RNA in situ) PMID:21741961; 2 more
- bcam: (Segmentation:14-19 somites, RNA in situ)
- bach2b: (Segmentation:20-25 somites, RNA in situ) PMID:32132179
- im:6901619: (Segmentation:14-19 somites, RNA in situ)
- sb:cb439: (Segmentation:14-19 somites, RNA in situ)
- si:ch211-170d8.2: (Segmentation:5-9 somites, RNA in situ); (Segmentation:1-4 somites, RNA in situ); 2 more
- tent5ba: (Segmentation:1-4 somites, RNA in situ); (Segmentation:5-9 somites, RNA in situ); 1 more
- hif1ab: (Pharyngula:Prim-15, RNA in situ) PMID:16997637; (Hatching:Pec-fin, RNA in situ) PMID:16997637; 1 more
- mcmbp: (Segmentation:14-19 somites, RNA in situ)
- id:ibd3148: (Pharyngula:Prim-5, RNA in situ)
- dip2ca: (Pharyngula:Prim-5, RNA in situ)
- septin10: (Pharyngula:Prim-5, RNA in situ) PMID:39672481
- glulb: (Hatching:Long-pec, RNA in situ)
- eif3jb (eukaryotic translation initiation factor 3, subunit Jb): (Segmentation:14-19 somites, RNA in situ)
- ifrd2: (Segmentation:14-19 somites, RNA in situ); (Segmentation:26+ somites, RNA in situ); 2 more
- wnt16: (Pharyngula:Prim-5, RNA in situ) PMID:28087636; (Segmentation:20-25 somites, RNA in situ) PMID:25119043; 12 more
- cbsb: (Segmentation:26+ somites, RNA in situ); (Segmentation:14-19 somites, RNA in situ) PMID:29503817; 5 more
- zic4: (Segmentation:14-19 somites, RNA in situ) PMID:18191121
- tnnt2c: (Segmentation:5-9 somites, RNA in situ) PMID:12761854; (Segmentation:14-19 somites, RNA in situ); 10 more
- vegfaa: (Segmentation:14-19 somites, RNA in situ) PMID:18326814; (Segmentation:14-19 somites, RNA in situ) PMID:24871948; 16 more
- mafbb: (Segmentation:10-13 somites, RNA in situ); (Pharyngula:Prim-5, RNA in situ); 6 more
- pcdh8.1: (Segmentation:26+ somites, RNA in situ); (Segmentation:10-13 somites, RNA in situ) PMID:17392791; 20 more
- traf4a: (Segmentation:14-19 somites, RNA in situ); (Segmentation:14-19 somites, RNA in situ) PMID:15749085; 4 more
- p2rx5: (Pharyngula:Prim-5, RNA in situ) PMID:18850305; (Pharyngula:Prim-15, RNA in situ) PMID:17868657
- en1a: (Segmentation:20-25 somites, RNA in situ) PMID:19141670; (Segmentation:20-25 somites, RNA in situ) PMID:24849601; 2 more
- kcnma1b: (Segmentation:5-9 somites, RNA in situ) PMID:33728688; (Pharyngula:Prim-5, RNA in situ) PMID:33728688
- eno3: (Segmentation:14-19 somites, RNA in situ)
- fignl2: (Pharyngula:Prim-25, RNA in situ) PMID:33069857; (Pharyngula:Prim-5, RNA in situ) PMID:33069857
- gja1b: (Pharyngula:Prim-5, RNA in situ) PMID:15895415
- aldh1a2: (Segmentation:26+ somites, RNA in situ) PMID:21761484; (Segmentation:5-9 somites, RNA in situ) PMID:16316642; 26 more
- efna1b: (Segmentation:5-9 somites, RNA in situ) PMID:35388409; (Segmentation:14-19 somites, RNA in situ); 2 more
- im:5546437: (Segmentation:20-25 somites, RNA in situ); (Pharyngula:Prim-5, RNA in situ); 1 more
- cdx1b: (Segmentation:14-19 somites, RNA in situ) PMID:18234726; (Segmentation:20-25 somites, RNA in situ) PMID:18234726
- wu:fb78b11: (Segmentation:14-19 somites, RNA in situ); (Segmentation:5-9 somites, RNA in situ)
- cthrc1a: (Segmentation:14-19 somites, RNA in situ)
- wu:cegs2586: (Segmentation:20-25 somites, RNA in situ); (Pharyngula:Prim-5, RNA in situ)
- eif6: (Segmentation:14-19 somites, RNA in situ)
- fmnl3: (Pharyngula:Prim-5, RNA in situ) PMID:23072729
- cav1: (Pharyngula:Prim-5, RNA in situ) PMID:17148682; (Hatching:Long-pec, RNA in situ) PMID:17148682
- atp1b3b: (Segmentation:14-19 somites, RNA in situ); (Pharyngula:Prim-5, RNA in situ)
- large2: (Segmentation:5-9 somites, RNA in situ) PMID:18632251
- marcksl1a: (Segmentation:14-19 somites, RNA in situ)
- eya4: (Pharyngula:Prim-25, RNA in situ) PMID:15735644; (Pharyngula:Prim-5, RNA in situ) PMID:15735644
- trim63a: (Segmentation:14-19 somites, RNA in situ)
- dlst: (Segmentation:14-19 somites, RNA in situ); (Pharyngula:Prim-5, RNA in situ); 2 more
- tnfsf10l: (Segmentation:14-19 somites, RNA in situ) PMID:16888647
- ttc27: (Segmentation:14-19 somites, RNA in situ)
- nhsl1b: (Segmentation:10-13 somites, RNA in situ) PMID:40021913; (Segmentation:10-13 somites, RNA in situ) PMID:21693519
- gnav1: (Pharyngula:Prim-5, RNA in situ) PMID:38727814
- hk2: (Segmentation:14-19 somites, RNA in situ)
- oprd1b: (Hatching:Long-pec, RNA in situ) PMID:23226419; (Pharyngula:Prim-5, RNA in situ) PMID:23226419
- id:ibd2734: (Segmentation:14-19 somites, RNA in situ)
- npl: (Segmentation:14-19 somites, RNA in situ) PMID:30568043
- ccna2: (Segmentation:14-19 somites, RNA in situ)
- aif1l: (Segmentation:20-25 somites, RNA in situ); (Pharyngula:Prim-5, RNA in situ); 2 more
- cux1b: (Segmentation:14-19 somites, RNA in situ)
- sh3bp4a (SH3-domain binding protein 4a): (Segmentation:26+ somites, RNA in situ); (Segmentation:20-25 somites, RNA in situ); 2 more
- irs1: (Pharyngula:Prim-5, RNA in situ) PMID:29390112
- tcf15: (Segmentation:20-25 somites, RNA in situ); (Segmentation:10-13 somites, RNA in situ) PMID:16316642; 4 more
- klhl40b: (Pharyngula:Prim-5, RNA in situ) PMID:23746549; (Segmentation:14-19 somites, RNA in situ) PMID:23746549
- mpc1: (Hatching:Long-pec, RNA in situ) PMID:28397687
- sall4 (spalt-like transcription factor 4): (Segmentation:14-19 somites, RNA in situ); (Segmentation:26+ somites, RNA in situ); 2 more
- adkb: (Segmentation:14-19 somites, RNA in situ)
- rbfox1l: (Segmentation:5-9 somites, RNA in situ) PMID:19007914; (Segmentation:5-9 somites, RNA in situ) PMID:12574126; 7 more
- trim55a: (Segmentation:14-19 somites, RNA in situ)
- mdm2: (Segmentation:14-19 somites, RNA in situ)
- fosaa: (Segmentation:5-9 somites, RNA in situ) PMID:36077499
- card19: (Segmentation:14-19 somites, RNA in situ)
- ranbp9: (Segmentation:14-19 somites, RNA in situ)
- grem1a: (Segmentation:14-19 somites, RNA in situ) PMID:15749084; (Segmentation:26+ somites, RNA in situ) PMID:15749084; 1 more
- slc1a4: (Segmentation:14-19 somites, RNA in situ)
- hs6st1b: (Segmentation:5-9 somites, RNA in situ) PMID:17075883; (Pharyngula:Prim-5, RNA in situ) PMID:17075883; 2 more
- hes1: (Segmentation:26+ somites, RNA in situ); (Segmentation:5-9 somites, RNA in situ); 5 more
- gli2a: (Segmentation:5-9 somites, RNA in situ) PMID:10049354
- sorl1: (Segmentation:14-19 somites, RNA in situ)
- aco2: (Pharyngula:Prim-5, RNA in situ); (Segmentation:20-25 somites, RNA in situ); 2 more
- gnaia: (Segmentation:14-19 somites, RNA in situ); (Segmentation:26+ somites, RNA in situ); 2 more
- tpma: (Segmentation:5-9 somites, RNA in situ) PMID:24634509; (Segmentation:5-9 somites, RNA in situ) PMID:19395640; 11 more
- gpib: (Hatching:Long-pec, RNA in situ) PMID:19166981; (Hatching:Pec-fin, RNA in situ) PMID:19166981; 1 more
- dtnbb: (Hatching:Long-pec, RNA in situ) PMID:18042440
- fgf4: (Hatching:Long-pec, RNA in situ) PMID:19481538; (Pharyngula:Prim-5, RNA in situ) PMID:19481538
- sestd1 (SEC14 and spectrin domains 1): (Segmentation:14-19 somites, RNA in situ)
- snx15: (Segmentation:14-19 somites, RNA in situ)
- ankrd1a: (Hatching:Long-pec, RNA in situ) PMID:30252882; (Pharyngula:Prim-5, RNA in situ) PMID:30252882
- obsl1a: (Segmentation:20-25 somites, RNA in situ) PMID:30532148
- mybpc3: (Hatching:Long-pec, RNA in situ) PMID:24047589; (Pharyngula:Prim-5, RNA in situ) PMID:24047589
- hspb11: (Hatching:Long-pec, RNA in situ) PMID:18161059; (Pharyngula:Prim-5, RNA in situ) PMID:18161059
- csnk1da: (Pharyngula:Prim-5, RNA in situ) PMID:18064361
- fgf18b: (Segmentation:14-19 somites, RNA in situ) PMID:19562753; (Segmentation:14-19 somites, RNA in situ)
- fbl: (Segmentation:5-9 somites, RNA in situ) PMID:29477341; (Segmentation:1-4 somites, RNA in situ) PMID:29477341; 3 more
- kars1: (Pharyngula:Prim-5, RNA in situ); (Segmentation:26+ somites, RNA in situ); 3 more
- pomt1: (Pharyngula:Prim-5, RNA in situ) PMID:20466645
- ahsa1a: (Hatching:Long-pec, RNA in situ) PMID:35830921; (Segmentation:14-19 somites, RNA in situ) PMID:35830921; 2 more
- uncx: (Segmentation:26+ somites, RNA in situ) PMID:31193955; (Segmentation:14-19 somites, RNA in situ) PMID:31193955; 3 more
- fgfrl1a: (Segmentation:5-9 somites, RNA in situ); (Segmentation:1-4 somites, RNA in situ); 8 more
- birc5b: (Segmentation:20-25 somites, RNA in situ) PMID:19323830; (Pharyngula:Prim-5, RNA in situ) PMID:19323830
- rdh10a: (Segmentation:10-13 somites, RNA in situ); (Segmentation:1-4 somites, RNA in situ); 2 more
- tiam2a: (Segmentation:14-19 somites, RNA in situ)
- etv5b: (Segmentation:5-9 somites, RNA in situ) PMID:16120642; (Segmentation:5-9 somites, RNA in situ) PMID:23133395; 6 more
- gapdh: (Segmentation:26+ somites, RNA in situ); (Segmentation:20-25 somites, RNA in situ); 2 more
- galnt8b.1: (Hatching:Long-pec, RNA in situ) PMID:25026003
- id:ibd1072: (Pharyngula:Prim-5, RNA in situ)
- slc6a8 (solute carrier family 6 member 8): (Pharyngula:Prim-15, RNA in situ) PMID:17486546; (Pharyngula:Prim-5, RNA in situ) PMID:17486546; 1 more
- wu:fb18c05: (Pharyngula:Prim-5, RNA in situ)
- cxcr4a: (Hatching:Long-pec, RNA in situ) PMID:21031556; (Segmentation:10-13 somites, RNA in situ) PMID:17517144; 16 more
- inf2: (Pharyngula:Prim-5, RNA in situ) PMID:26086034
- mtor (mechanistic target of rapamycin kinase): (Segmentation:14-19 somites, RNA in situ)
- lima1a: (Pharyngula:Prim-5, RNA in situ) PMID:22723933
- wu:fc92b07: (Segmentation:20-25 somites, RNA in situ); (Segmentation:5-9 somites, RNA in situ); 4 more
- foxd3: (Segmentation:1-4 somites, RNA in situ) PMID:16386728; (Segmentation:14-19 somites, immunohistochemistry) PMID:16364284; 24 more
- mrps27 (mitochondrial ribosomal protein S27): (Segmentation:14-19 somites, RNA in situ)
- pdlim4: (Hatching:Long-pec, RNA in situ) PMID:17045553
- thbs1b: (Segmentation:20-25 somites, RNA in situ); (Segmentation:26+ somites, RNA in situ); 1 more
- fmnl1a: (Hatching:Long-pec, RNA in situ) PMID:23072729
- sgcd: (Segmentation:14-19 somites, RNA in situ) PMID:16650823; (Segmentation:10-13 somites, RNA in situ) PMID:16650823; 3 more
- pfn1: (Segmentation:14-19 somites, RNA in situ)
- fign: (Segmentation:14-19 somites, RNA in situ); (Segmentation:1-4 somites, RNA in situ); 3 more
- ccn2a: (Segmentation:14-19 somites, RNA in situ); (Pharyngula:Prim-5, RNA in situ); 2 more
- qkia: (Segmentation:14-19 somites, RNA in situ); (Segmentation:14-19 somites, RNA in situ) PMID:26727370
- phb2b: (Segmentation:14-19 somites, RNA in situ)
- kif21a: (Segmentation:14-19 somites, RNA in situ) PMID:37932480; (Pharyngula:Prim-5, RNA in situ) PMID:37932480
- galnt17: (Pharyngula:Prim-5, RNA in situ) PMID:25026003
- si:ch211-260e23.8: (Pharyngula:Prim-5, RNA in situ) PMID:33425903
- fermt2: (Segmentation:1-4 somites, RNA in situ); (Segmentation:14-19 somites, RNA in situ); 5 more
- selenon: (Segmentation:5-9 somites, RNA in situ); (Segmentation:5-9 somites, RNA in situ) PMID:17123513; 9 more
- frem3: (Segmentation:10-13 somites, RNA in situ) PMID:18816440; (Pharyngula:Prim-25, RNA in situ) PMID:18816440; 9 more
- slit2: (Segmentation:14-19 somites, RNA in situ) PMID:11161558
- fgf17: (Segmentation:14-19 somites, RNA in situ) PMID:19562753; (Segmentation:14-19 somites, RNA in situ); 4 more
- col18a1a: (Segmentation:14-19 somites, RNA in situ)
- bhlhe40: (Pharyngula:High-pec, RNA in situ) PMID:16678499; (Hatching:Pec-fin, RNA in situ) PMID:16678499; 6 more
- clptm1: (Segmentation:14-19 somites, RNA in situ)
- hspb9: (Pharyngula:Prim-25, RNA in situ) PMID:18161059; (Pharyngula:High-pec, RNA in situ) PMID:18161059; 3 more
- ccdc191: (Segmentation:14-19 somites, RNA in situ); (Pharyngula:Prim-5, RNA in situ); 2 more
- igsf9b: (Segmentation:1-4 somites, RNA in situ); (Segmentation:14-19 somites, RNA in situ); 5 more
- gpd2: (Segmentation:14-19 somites, RNA in situ)
- irx1a: (Pharyngula:Prim-5, RNA in situ) PMID:15497138
- farsa: (Pharyngula:Prim-5, RNA in situ) PMID:34872004
- hs3st3b1b (heparan sulfate-glucosamine 3-sulfotransferase 3B1b): (Segmentation:14-19 somites, RNA in situ) PMID:17075882
- dact1: (Segmentation:10-13 somites, RNA in situ) PMID:15539487; (Segmentation:10-13 somites, RNA in situ) PMID:15188426
- abraa: (Pharyngula:Prim-5, RNA in situ) PMID:22815879; (Segmentation:14-19 somites, RNA in situ) PMID:22815879; 1 more
- homer2: (Segmentation:20-25 somites, RNA in situ); (Segmentation:14-19 somites, RNA in situ); 2 more
- sparc (secreted protein, acidic, cysteine-rich (osteonectin)): (Segmentation:14-19 somites, RNA in situ); (Segmentation:5-9 somites, RNA in situ); 7 more
- oprd1a: (Hatching:Long-pec, RNA in situ) PMID:23226419; (Pharyngula:Prim-5, RNA in situ) PMID:23226419
- lef1: (Segmentation:5-9 somites, RNA in situ) PMID:10446273
- si:dkeyp-19e1.3 (si:dkeyp-19e1.3): (Segmentation:14-19 somites, RNA in situ)
- dap3: (Segmentation:14-19 somites, RNA in situ)
- prkn: (Hatching:Long-pec, RT-PCR) PMID:31824944; (Pharyngula:Prim-5, RT-PCR) PMID:31824944
- tfam: (Hatching:Long-pec, RT-PCR) PMID:31824944; (Pharyngula:Prim-5, RT-PCR) PMID:31824944
- rnd3a: (Segmentation:14-19 somites, RNA in situ)
- anxa11b: (Segmentation:14-19 somites, RNA in situ)
- id:ibd5115: (Pharyngula:Prim-5, RNA in situ)
- znfl1: (Segmentation:26+ somites, RNA in situ); (Segmentation:20-25 somites, RNA in situ); 1 more
- hspa9: (Segmentation:14-19 somites, RNA in situ)
- ppm1g: (Segmentation:14-19 somites, RNA in situ) PMID:23723158; (Segmentation:5-9 somites, RNA in situ) PMID:23723158
- aamp: (Segmentation:14-19 somites, RNA in situ); (Segmentation:20-25 somites, RNA in situ); 2 more
- snai1b: (Segmentation:20-25 somites, RNA in situ) PMID:31712603; (Segmentation:14-19 somites, RNA in situ) PMID:20014404; 2 more
- nrp2b: (Segmentation:26+ somites, RNA in situ); (Pharyngula:Prim-5, RNA in situ); 2 more
- cdkn3: (Segmentation:26+ somites, RNA in situ); (Segmentation:20-25 somites, RNA in situ); 2 more
- tecrb: (Pharyngula:Prim-25, RNA in situ); (Segmentation:14-19 somites, RNA in situ); 2 more
- tmem230b: (Pharyngula:Prim-5, RNA in situ) PMID:28542953
- im:7138882: (Segmentation:14-19 somites, RNA in situ)
- myo18ab: (Segmentation:14-19 somites, RNA in situ) PMID:18078791; (Pharyngula:Prim-5, RNA in situ) PMID:27824130
- eprs1: (Pharyngula:Prim-5, RNA in situ) PMID:34872004
- rars1: (Segmentation:14-19 somites, RNA in situ); (Pharyngula:Prim-5, RNA in situ) PMID:34872004
- mdka: (Segmentation:14-19 somites, RNA in situ) PMID:12743018
- snai3: (Segmentation:20-25 somites, RNA in situ) PMID:14655014; (Segmentation:10-13 somites, RNA in situ) PMID:14655014; 1 more
- pabpc1b: (Segmentation:14-19 somites, RNA in situ)
- tacr1a (tachykinin receptor 1a): (Hatching:Long-pec, RNA in situ) PMID:23256992; (Pharyngula:Prim-5, RNA in situ) PMID:23256992
- lhfpl6: (Segmentation:20-25 somites, RNA in situ); (Segmentation:26+ somites, RNA in situ); 2 more
- smad3a: (Segmentation:14-19 somites, RNA in situ) PMID:21159776
- chsy3: (Segmentation:14-19 somites, RNA in situ) PMID:23703795; (Segmentation:5-9 somites, RNA in situ) PMID:23703795
- prkar1aa: (Segmentation:26+ somites, immunohistochemistry) PMID:20018846
- prkaa1: (Segmentation:1-4 somites, RNA in situ); (Segmentation:10-13 somites, RNA in situ); 5 more
- zgc:112052: (Segmentation:14-19 somites, RNA in situ); (Segmentation:20-25 somites, RNA in situ) PMID:33425903
- exosc4: (Segmentation:14-19 somites, RNA in situ)
- cxcl12a: (Segmentation:5-9 somites, RNA in situ) PMID:22791893; (Segmentation:14-19 somites, RNA in situ) PMID:17276339; 5 more
- prickle1b: (Segmentation:14-19 somites, RNA in situ)
- limk2: (Pharyngula:Prim-5, RNA in situ) PMID:17300993; (Hatching:Long-pec, RNA in situ) PMID:17300993; 1 more
- mfn2: (Pharyngula:Prim-5, RT-PCR) PMID:31824944; (Hatching:Long-pec, RT-PCR) PMID:31824944
- sid4: (Segmentation:14-19 somites, RT-PCR) PMID:15936329
- cmss1 (cms1 ribosomal small subunit homolog): (Segmentation:14-19 somites, RNA in situ)
- elob: (Segmentation:5-9 somites, RNA in situ); (Segmentation:14-19 somites, RNA in situ); 2 more
- spegb: (Pharyngula:Prim-5, RNA in situ) PMID:35293586
- tacr1b: (Hatching:Long-pec, RNA in situ) PMID:23256992; (Pharyngula:Prim-5, RNA in situ) PMID:23256992
- phlda2: (Segmentation:14-19 somites, RNA in situ) PMID:30532148; (Segmentation:14-19 somites, RNA in situ)
- rxraa: (Pharyngula:Prim-5, RNA in situ); (Pharyngula:Prim-5, RNA in situ) PMID:23283723; 2 more
- mtr: (Segmentation:20-25 somites, RNA in situ); (Segmentation:14-19 somites, RNA in situ); 2 more
- hgfa: (Segmentation:14-19 somites, RNA in situ) PMID:19035351; (Pharyngula:Prim-25, RNA in situ) PMID:19035351
- id:ibd2007: (Pharyngula:Prim-5, RNA in situ)
- scarb1 (scavenger receptor class B, member 1): (Segmentation:14-19 somites, RNA in situ)
- stmn1a: (Segmentation:20-25 somites, RNA in situ); (Segmentation:14-19 somites, RNA in situ); 2 more
- cbsa: (Segmentation:5-9 somites, RNA in situ); (Segmentation:1-4 somites, RNA in situ); 3 more
- lama1: (Hatching:Long-pec, RNA in situ) PMID:16522196; (Segmentation:14-19 somites, RNA in situ) PMID:27856309
- hs2st1a: (Segmentation:14-19 somites, RNA in situ) PMID:17195182; (Segmentation:10-13 somites, RNA in situ) PMID:17195182; 3 more
- kitlga: (Pharyngula:Prim-5, RNA in situ) PMID:17257055
- ltv1: (Segmentation:20-25 somites, RNA in situ); (Segmentation:26+ somites, RNA in situ); 2 more
- eef2b: (Pharyngula:Prim-15, RNA in situ) PMID:18300156; (Segmentation:20-25 somites, RNA in situ) PMID:16525935; 1 more
- arxa: (Segmentation:5-9 somites, RNA in situ); (Segmentation:5-9 somites, RNA in situ) PMID:9256348; 7 more
- id:ibd2611: (Segmentation:14-19 somites, RNA in situ)
- chuk: (Segmentation:14-19 somites, RNA in situ) PMID:22609198; (Segmentation:14-19 somites, RNA in situ) PMID:16051172
- strn3: (Pharyngula:Prim-5, RNA in situ)
- wdr3: (Segmentation:14-19 somites, RNA in situ)
- tle3b: (Segmentation:14-19 somites, RNA in situ)
- qkib: (Segmentation:14-19 somites, RNA in situ) PMID:26727370
- npm1a: (Pharyngula:Prim-5, RNA in situ) PMID:20197555; (Pharyngula:Prim-5, RNA in situ); 6 more
- gas7a: (Pharyngula:Prim-25, RNA in situ) PMID:23086717; (Pharyngula:Prim-5, RNA in situ) PMID:23086717
- lmln (leishmanolysin like peptidase): (Segmentation:20-25 somites, RNA in situ) PMID:23422038; (Pharyngula:Prim-5, RNA in situ) PMID:23422038
- riok3: (Segmentation:14-19 somites, RNA in situ)
- phactr3b: (Segmentation:14-19 somites, RNA in situ)
- rasgef1ba: (Segmentation:5-9 somites, RNA in situ) PMID:17239665; (Segmentation:14-19 somites, RNA in situ) PMID:17239665
- fgf8a: (Segmentation:10-13 somites, RNA in situ) PMID:31444219; (Segmentation:1-4 somites, RNA in situ) PMID:9609821; 42 more
- rem1: (Segmentation:5-9 somites, RNA in situ); (Segmentation:1-4 somites, RNA in situ); 2 more
- slc7a1a: (Segmentation:10-13 somites, RNA in situ) PMID:32980952; (Pharyngula:Prim-5, RNA in situ) PMID:32980952
- ptpn21: (Pharyngula:Prim-5, RNA in situ) PMID:17893246
- meis1a: (Segmentation:1-4 somites, RNA in situ); (Segmentation:20-25 somites, RNA in situ); 5 more
- irf4b: (Segmentation:26+ somites, RNA in situ); (Segmentation:20-25 somites, RNA in situ); 1 more
- nr2f2 (nuclear receptor subfamily 2, group F, member 2): (Segmentation:14-19 somites, RNA in situ) PMID:22836912; (Segmentation:5-9 somites, RNA in situ) PMID:22836912; 1 more
- map6a: (Segmentation:14-19 somites, RNA in situ)
- dyrk1b: (Segmentation:20-25 somites, RNA in situ) PMID:20014342; (Pharyngula:Prim-5, RNA in situ) PMID:20014342
- grip1: (Pharyngula:Prim-5, RNA in situ) PMID:20419147
- loxl3b: (Segmentation:14-19 somites, RNA in situ)
- nr2f6a: (Segmentation:14-19 somites, RNA in situ)
- six1a: (Segmentation:10-13 somites, RNA in situ) PMID:23444384; (Segmentation:14-19 somites, RNA in situ); 4 more
- nmd3: (Segmentation:14-19 somites, RNA in situ)
- capzb: (Pharyngula:Prim-5, RNA in situ) PMID:26758871
- c1qbp: (Segmentation:14-19 somites, RNA in situ)
- rpz (rapunzel): (Hatching:Long-pec, RNA in situ) PMID:19632218; (Pharyngula:Prim-5, RNA in situ) PMID:19632218
- ryk (receptor like tyrosine kinase): (Segmentation:10-13 somites, RNA in situ) PMID:20660632; (Segmentation:20-25 somites, RNA in situ) PMID:20660632
- ldb3b: (Pharyngula:Prim-5, RNA in situ); (Hatching:Long-pec, RNA in situ); 1 more
- ephx2: (Segmentation:14-19 somites, RNA in situ)
- tsga10: (Pharyngula:Prim-5, RNA in situ) PMID:32149372; (Segmentation:14-19 somites, RNA in situ) PMID:32149372
- tenm3: (Pharyngula:Prim-5, RNA in situ); (Segmentation:26+ somites, RNA in situ); 8 more
- sb:cb571: (Segmentation:26+ somites, RNA in situ); (Segmentation:14-19 somites, RNA in situ); 2 more
- svila: (Segmentation:14-19 somites, RNA in situ)
- tm4sf5: (Segmentation:14-19 somites, RNA in situ) PMID:24897542
- crabp2a: (Segmentation:26+ somites, RNA in situ); (Hatching:Long-pec, RNA in situ) PMID:15661643; 6 more
- ppargc1a (peroxisome proliferator-activated receptor gamma, coactivator 1 alpha): (Pharyngula:Prim-5, RT-PCR) PMID:31824944; (Hatching:Long-pec, RT-PCR) PMID:31824944
- kri1: (Segmentation:14-19 somites, RNA in situ) PMID:26138676; (Segmentation:26+ somites, RNA in situ) PMID:26138676
- rbp5 (retinol binding protein 1a, cellular): (Segmentation:20-25 somites, RNA in situ); (Segmentation:26+ somites, RNA in situ); 2 more
- ext1c: (Segmentation:5-9 somites, RNA in situ) PMID:15614771; (Segmentation:14-19 somites, RNA in situ) PMID:15614771
- hspg2: (Segmentation:20-25 somites, RNA in situ) PMID:18426981
- draxina: (Segmentation:10-13 somites, RNA in situ) PMID:22265871
- kdrl: (Pharyngula:Prim-5, RNA in situ) PMID:26483474
- desmb: (Segmentation:26+ somites, RNA in situ) PMID:33820917; (Segmentation:5-9 somites, RNA in situ) PMID:33820917; 1 more
- actn3b: (Pharyngula:Prim-5, RNA in situ) PMID:19842183; (Pharyngula:Prim-5, RNA in situ) PMID:22253474; 5 more
- bdnf: (Pharyngula:Prim-5, RNA in situ) PMID:11600319
- fbrsl1: (Pharyngula:Prim-5, RNA in situ) PMID:28626003; (Segmentation:14-19 somites, RNA in situ) PMID:28626003
- sema3aa: (Segmentation:20-25 somites, RNA in situ) PMID:16607654
- rgmd: (Segmentation:5-9 somites, RNA in situ); (Segmentation:1-4 somites, RNA in situ); 2 more
- pes1: (Segmentation:14-19 somites, RNA in situ)
- fus: (Pharyngula:Prim-5, RNA in situ) PMID:21829392
- glceb: (Pharyngula:Prim-5, RNA in situ) PMID:17195182
- yjefn3: (Segmentation:14-19 somites, RNA in situ) PMID:23719382; (Pharyngula:Prim-25, RNA in situ) PMID:23719382; 1 more
- flrt3: (Segmentation:14-19 somites, RNA in situ)
- id:ibd2003: (Pharyngula:Prim-5, RNA in situ); (Segmentation:14-19 somites, RNA in situ)
- tac1: (Pharyngula:High-pec, RNA in situ) PMID:23528978; (Segmentation:20-25 somites, RNA in situ) PMID:23528978; 4 more
- slc2a12: (Segmentation:14-19 somites, RNA in situ)
- ptgdsb.2: (Pharyngula:Prim-5, RNA in situ); (Segmentation:14-19 somites, RNA in situ); 1 more
- ggctb (gamma-glutamylcyclotransferase b): (Segmentation:5-9 somites, RNA in situ); (Segmentation:26+ somites, RNA in situ); 5 more
- hey1: (Segmentation:14-19 somites, RNA in situ) PMID:21871448; (Segmentation:14-19 somites, RNA in situ); 10 more
- klhl40a (kelch like family member 40a): (Pharyngula:Prim-5, RNA in situ) PMID:23746549; (Segmentation:14-19 somites, RNA in situ) PMID:23746549
- yap1: (Pharyngula:Prim-5, RNA in situ) PMID:24598795
- utp20: (Segmentation:14-19 somites, RNA in situ)
- vaspb (vasodilator stimulated phosphoprotein b): (Segmentation:20-25 somites, RNA in situ); (Segmentation:1-4 somites, RNA in situ); 5 more
- im:7152659: (Segmentation:5-9 somites, RNA in situ); (Segmentation:14-19 somites, RNA in situ); 2 more
- tmco1: (Segmentation:14-19 somites, RNA in situ)
- gdf10a: (Segmentation:14-19 somites, RNA in situ)
- dre-mir-462: (Pharyngula:Prim-5, RNA in situ) PMID:26265472; (Hatching:Long-pec, RNA in situ) PMID:26265472
- itgav: (Pharyngula:Prim-15, RNA in situ) PMID:39846290
- igdcc3: (Segmentation:26+ somites, RNA in situ); (Pharyngula:Prim-5, RNA in situ); 1 more
- fgfr4: (Pharyngula:Prim-5, RNA in situ) PMID:25200605; (Segmentation:10-13 somites, RNA in situ) PMID:25428693; 3 more
- lap3: (Segmentation:14-19 somites, RNA in situ)
- arhgef28a: (Pharyngula:Prim-5, RNA in situ) PMID:27824130
- atoh8 (atonal bHLH transcription factor 8): (Hatching:Long-pec, RNA in situ) PMID:20532172; (Segmentation:10-13 somites, RNA in situ) PMID:24463812; 7 more
- smo: (Segmentation:10-13 somites, RNA in situ) PMID:11493557; (Pharyngula:Prim-5, RNA in situ) PMID:11493557; 1 more
- map3k4: (Segmentation:14-19 somites, RNA in situ); (Segmentation:26+ somites, RNA in situ); 2 more
- jam2a: (Pharyngula:Prim-5, RNA in situ) PMID:26370768; (Segmentation:10-13 somites, RNA in situ) PMID:22815827; 8 more
- setd7 (SET domain containing 7, histone lysine methyltransferase): (Pharyngula:Prim-5, RNA in situ) PMID:25997738
- eif4e2: (Pharyngula:Prim-5, RNA in situ) PMID:30902983; (Pharyngula:Prim-5, RNA in situ)
- rtca: (Segmentation:14-19 somites, RNA in situ)
- mapk14a (mitogen-activated protein kinase 14a): (Pharyngula:Prim-5, RNA in situ) PMID:21159776; (Segmentation:14-19 somites, RNA in situ) PMID:21159776
- tagln: (Pharyngula:Prim-5, RNA in situ) PMID:27913637
- rrp36: (Segmentation:14-19 somites, RNA in situ)
- fzd7b: (Segmentation:5-9 somites, RNA in situ); (Segmentation:14-19 somites, RNA in situ)
- tmed9: (Segmentation:1-4 somites, RNA in situ); (Segmentation:20-25 somites, RNA in situ); 4 more
- timm50: (Segmentation:10-13 somites, RNA in situ); (Segmentation:5-9 somites, RNA in situ); 2 more
- ccn1 (cellular communication network factor 1): (Pharyngula:Prim-5, RNA in situ) PMID:20503371
- nrp1b: (Pharyngula:Prim-5, RNA in situ) PMID:26483474
- tjp2a: (Segmentation:5-9 somites, RNA in situ) PMID:17632043; (Hatching:Long-pec, RNA in situ) PMID:17632043; 2 more
- fgfr3: (Segmentation:14-19 somites, RNA in situ) PMID:16120642
- pprc1: (Segmentation:26+ somites, RNA in situ); (Segmentation:20-25 somites, RNA in situ); 2 more
- cavin4b: (Hatching:Long-pec, RNA in situ) PMID:27294373
- stra6: (Pharyngula:Prim-5, RNA in situ); (Pharyngula:Prim-5, RNA in situ) PMID:18316031; 7 more
- gpr161b: (Segmentation:5-9 somites, RNA in situ) PMID:18755178; (Pharyngula:Prim-5, RNA in situ) PMID:18755178; 1 more
- cav3: (Pharyngula:Prim-25, RNA in situ) PMID:15888488; (Segmentation:14-19 somites, RNA in situ)
- hs6st2: (Segmentation:1-4 somites, RNA in situ) PMID:16009360; (Segmentation:20-25 somites, RNA in situ) PMID:16009360; 4 more
- myh7: (Segmentation:20-25 somites, RNA in situ) PMID:17336905; (Segmentation:14-19 somites, RNA in situ) PMID:20339120; 3 more
- prdm1a: (Segmentation:20-25 somites, RNA in situ); (Pharyngula:Prim-5, RNA in situ) PMID:17727832; 8 more
- atp1a2a: (Segmentation:26+ somites, RNA in situ); (Segmentation:14-19 somites, RNA in situ); 3 more
- src: (Segmentation:14-19 somites, RNA in situ); (Segmentation:10-13 somites, RNA in situ); 2 more
- eif4eb: (Segmentation:14-19 somites, RNA in situ)

Identifier: ZFA:0000155
Parent terms: is a anatomical entity; is a portion of tissue; part of trunk
Child terms with annotated genes: somite 1 (17); somite 5 (11); somite 20 (2); somite 11 (6); somite 14 (5); somite 17 (2); somite 2 (17); somite 3 (20); somite 7 (5); somite 12 (5); somite 15 (2); somite 18 (2); somite 21 (2); somite 4 (13); somite 8 (3); somite 10 (4); somite 13 (4); somite 16 (2); somite 19 (2); somite 22 (2); somite 6 (6); somite 9 (3); muscle pioneer (53); migratory slow muscle precursor cell (10); somite border (57)
